# antisocial personality disorder

Organism: Homo sapiens
Source: Alliance of Genome Resources disease annotations
Evidence codes: IAGP association of genotype and phenotype; IEA electronic annotation; IGI genetic interaction

A personality disorder that involves a pervasive pattern of disregard for, and violation of, the rights of others that begins in childhood or early adolescence and continues into adulthood.

Associated genes (4):
- ABCB1 (ATP binding cassette subfamily B member 1): implicated, IAGP PMID:25918995
- CACNG8 (calcium voltage-gated channel auxiliary subunit gamma 8): implicated via orthology, IEA based on Cacng8 (Mmu)
- DRD4 (dopamine receptor D4): implicated, IAGP PMID:26648004; IGI PMID:17587443
- HTR1B (5-hydroxytryptamine receptor 1B): implicated, IAGP PMID:9819067

Shown not to apply (1):
- HTR1B : not implicated, IAGP PMID:11751038; IAGP PMID:20575831

Identifier: DOID:10939
Synonyms: antisocial behavior; Antisocial Behavior Following Childhood Maltreatment, Susceptibility To; Antisocial Personalities; Antisocial Personality; Antisocial Personality Disorders; asocial personality
Parent terms: is a personality disorder
